Organism: Danio rerio
Source: Alliance of Genome Resources curated wild-type expression
Aspect: zebrafish anatomy

Genes expressed here (1):
- trbc2: (Larval:Day 5, RNA in situ) PMID:23449473

Structure: alpha-beta T cell
A T cell that expresses an alpha-beta T cell receptor complex.
Identifier: ZFA:0009335
Synonyms: alpha-beta T lymphocyte; alpha-beta T-cell; alpha-beta T-lymphocyte
Parent terms: is a T cell
